Relations of Homo sapiens ONECUT3 in curated interaction databases, through Pathway Commons

ONECUT3 interacts with CIB1 (IntAct/BioGRID) [PMID 32296183]; NCK2 (IntAct/BioGRID) [PMID 32296183]; SH3RF1 (BioGRID) [PMID 32296183]; ZMYND12 (IntAct/BioGRID) [PMID 32296183].